# Elob

Organism: Mus musculus
Source: miEAA, TransmiR Transcription factors precursor

microRNAs (3):
- mmu-mir-3083b
- mmu-mir-6236
- mmu-mir-6968
